GO term: negative regulation of apoptotic DNA fragmentation
Species: Bos taurus
Database: Gene Ontology annotations
Description: Any process that stops, prevents or reduces the frequency, rate or extent of apoptotic DNA fragmentation.
Identifier: GO:1902511
Synonyms: down regulation of apoptotic DNA fragmentation; down regulation of DNA catabolic process during apoptosis; down regulation of DNA catabolism during apoptosis; down regulation of DNA fragmentation involved in apoptotic nuclear change; down regulation of endonucleolytic DNA catabolic process involved in apoptosis; down-regulation of apoptotic DNA fragmentation
Parent terms: is a regulation of apoptotic DNA fragmentation; is a negative regulation of DNA catabolic process
Regulates: negatively regulates apoptotic DNA fragmentation
Aspect: biological process
Evidence codes: IBA biological aspect of ancestor; IEA electronic annotation

Genes annotated directly (2):
- DFFA (DNA fragmentation factor subunit alpha): involved in, IEA
- G3N0R6: involved in, IBA
